Organism: Mus musculus
Source: miEAA, GO Annotations indirect mature

microRNAs (30):
- mmu-miR-17-5p
- mmu-miR-297a-5p
- mmu-miR-338-5p
- mmu-miR-181a-5p
- mmu-miR-301b-3p
- mmu-miR-362-5p
- mmu-miR-199a-5p
- mmu-miR-466o-3p
- mmu-miR-541-5p
- mmu-miR-466f-3p
- mmu-miR-148b-3p
- mmu-miR-692
- mmu-miR-340-5p
- mmu-miR-30e-5p
- mmu-miR-148a-3p
- mmu-miR-24-3p
- mmu-miR-467f
- mmu-miR-5124a
- mmu-miR-7b-5p
- mmu-miR-136-5p
- mmu-miR-126a-3p
- mmu-miR-152-3p
- mmu-miR-124-3p
- mmu-miR-377-3p
- mmu-miR-466m-3p
- mmu-miR-3471
- mmu-miR-324-3p
- mmu-miR-9-5p
- mmu-miR-15a-5p
- mmu-miR-669f-3p

microRNA set: metalloendopeptidase activity involved in amyloid precursor protein catabolic process (GO:1902945)
